regulation of transcription by glucose
Schizosaccharomyces pombe, Gene Ontology annotations

Any process involving glucose that modulates the frequency, rate or extent or transcription.

Identifier: GO:0046015
Parent terms: is a regulation of DNA-templated transcription
Aspect: biological process
Evidence codes: IBA biological aspect of ancestor

Genes annotated directly (1):
- rrp8 (rRNA methyltransferase Rrp8): involved in, IBA
